tryptophan 5-monooxygenase activity
Macaca mulatta, Gene Ontology annotations

Catalysis of the reaction: L-tryptophan + tetrahydrobiopterin + O2 = 5-hydroxy-L-tryptophan + 4-alpha-hydroxytetrahydrobiopterin + H2O.

Identifier: GO:0004510
Synonyms: L-tryptophan hydroxylase activity
Parent terms: is a oxidoreductase activity, acting on paired donors, with incorporation or reduction of molecular oxygen, reduced pteridine as one donor, and incorporation of one atom of oxygen
Aspect: molecular function
Evidence codes: IBA biological aspect of ancestor; IEA electronic annotation; ISS sequence or structural similarity

Genes annotated directly (2):
- TPH1 (tryptophan hydroxylase 1): enables, IBA; IEA
- TPH2 (tryptophan hydroxylase 2): enables, IBA; IEA; ISS
